ZNF488 (zinc finger protein 488)
Homo sapiens, TransmiR v3, ChIP-seq

Level 1: binding at a predicted promoter (2):
- hsa-mir-12136
- hsa-mir-8089

Level 2: binding at a promoter supported by high-throughput data (1):
hsa-mir-6866
